Phenotype: Open angle glaucoma
Species: Homo sapiens
Database: Human Phenotype Ontology gene annotations
Description: A type of glaucoma defined by an open, normal appearing anterior chamber angle and raised intraocular pressure,
Identifier: HP:0012108
Parent terms: is a Glaucoma

Genes with this phenotype in their diseases (12):
- FGF10 (fibroblast growth factor 10): Lacrimoauriculodentodigital syndrome (ORPHA:2363, very rare)
- ASB10 (ankyrin repeat and SOCS box containing 10): glaucoma 1, open angle, F (OMIM:603383)
- POLG2 (DNA polymerase gamma 2, accessory subunit): mitochondrial dna depletion syndrome 16B (neuroophthalmic type) (OMIM:619425, 1/1)
- CYP1B1 (cytochrome P450 family 1 subfamily B member 1): Juvenile glaucoma (ORPHA:98977, frequent)
- MYOC (myocilin): Juvenile glaucoma (ORPHA:98977, frequent)
- FGFR2 (fibroblast growth factor receptor 2): Lacrimoauriculodentodigital syndrome (ORPHA:2363, very rare)
- FGFR3 (fibroblast growth factor receptor 3): Lacrimoauriculodentodigital syndrome (ORPHA:2363, very rare)
- NTF4 (neurotrophin 4): glaucoma 1, open angle, O (OMIM:613100)
- WDR36 (WD repeat domain 36): glaucoma 1, open angle, G (OMIM:609887)
- LMX1B (LIM homeobox transcription factor 1 beta): Nail-patella syndrome (ORPHA:2614, occasional)
- EFEMP1 (EGF-like fibulin extracellular matrix protein 1): Glaucoma 1, Open Angle, H (OMIM:611276, 5/5); Juvenile glaucoma (ORPHA:98977, frequent)
- OPTN (optineurin): glaucoma 1, open angle, E (OMIM:137760)
